Organism: Mus musculus
Source: MSigDB 2026.2.Mm, GO molecular function

Members (13):
Ocrl, Inpp5j, Inpp5d, Inpp5k, Synj2, Plcd1, Inpp5e, Pip4p1, Ptprq, Synj1, Inpp5b, Fig4, Pip4p2

Gene set: GOMF_PHOSPHATIDYLINOSITOL_4_5_BISPHOSPHATE_PHOSPHATASE_ACTIVITY
phosphatidylinositol-4,5-bisphosphate phosphatase activity
Exact source: GO:0106019
